negative regulation of receptor binding
Homo sapiens, Harmonizome dataset GO Biological Process Annotations 2025

Any process that stops, prevents or reduces the frequency, rate or extent of a protein or other molecule binding to a receptor. (Gene Ontology, GO_1900121)

Link: http://amigo.geneontology.org/amigo/term/GO:1900121
Set type: biological process
Association: gene-biological process associations from curated gene annotations
Measurement: association by literature curation

Genes (10):
- ADAM15 (ADAM metallopeptidase domain 15)
- IL10 (interleukin 10)
- ADIPOQ (adiponectin, C1Q and collagen domain containing)
- PCSK9 (proprotein convertase subtilisin/kexin type 9)
- HFE (homeostatic iron regulator)
- ATP2A2 (ATPase sarcoplasmic/endoplasmic reticulum Ca2+ transporting 2)
- B2M (beta-2-microglobulin)
- ATP2A3 (ATPase sarcoplasmic/endoplasmic reticulum Ca2+ transporting 3)
- PTPRF (protein tyrosine phosphatase receptor type F)
- NOG (noggin)
